microRNA set: GCCGCCC
Species: Homo sapiens
Database: miEAA, miRBase Seed family mature

microRNAs (1):
hsa-miR-4632-3p
